Organism: Mus musculus
Source: DIANA-TarBase v9

Targets supported by HITS-CLIP (713):
2510009E07Rik, 2810459M11Rik, 9530068E07Rik, Aak1, Aamp, Aasdh, Abca1, Abcb4, Abhd14b, AC115631.1, Acadl, Acads, Acadvl, Aco2, Acsl1, Adam23, Adarb1, Adipor1, Aff4, Ahctf1, Ahsg, Aifm1, Ak2, Ak4, Alas2,
Alcam, Aldh1a7, Alg8, Alkbh8, Ammecr1l, Ampd3, Anapc1, Anapc5, Ankrd13c, Ankrd52, Anp32e, Ap2a2, Ap2b1, Ap3b1, Apob, Apoh, Arap1, Arel1, Arf4, Arhgap17, Arhgap27, Arhgap35, Arhgdia, Arhgef26, Arhgef7,
Arid5b, Arl6ip1, Arrb1, Arrdc3, Ash1l, Atat1, Atf5, Atf6, Atg9a, Atn1, Atoh8, Atp1b1, Atp5f1d, Atp6v1a, Baz2b, Bcar3, Bcl2, Bcl2l11, Birc6, Bltp1, Bltp3a, Brd2, Brpf3, Btg1, Btg2,
C030006K11Rik, C2cd3, C3ar1, C8a, Cab39, Cadm1, Calm3, Camkk2, Camsap2, Cap1, Capns1, Capza1, Capzb, Cbl, Cbx5, Ccdc122, Ccdc50, Ccdc80, Ccnt2, Cd164, Cd180, Cd47, Cd52, Cdc42ep3, Cdc50a,
Cdc73, Cdk6, Celf1, Celf2, Cep104, Cep350, Cep85l, Cers6, Chd3, Chd8, Chfr, Ckb, Cln3, Cluh, Cmah, Cnot1, Cnst, Cog4, Coil, Col1a2, Col4a2, Copg1, Coro1c, Cox10, Cox4i1,
Cox6b1, Cpsf1, Cpsf6, Creb3l2, Crebbp, Crebrf, Crtc3, Cry2, Cs, Csf1r, Cth, Ctnna1, Ctnnb1, Ctns, Cul1, Cxcl12, Cxcr4, Cyb5r3, Cyp1a2, Cyp26a1, Cyp2a12, Cyp2d26, Cyp4f13, Cyp4f14, Cyp8b1,
Dag1, Dbt, Dcaf11, Dcaf17, Dcaf5, Dchs1, Dck, Ddb1, Decr2, Dennd1a, Dlc1, Dlg1, Dnmt3a, Dock6, Dop1b, Dtl, Dusp1, Dusp16, Dync1h1, Dync1li2, Dynll2, Dynlrb1, Dyrk3, Dysf, Ebna1bp2,
Ebp, Ece1, Eef2, Eeig1, Efr3a, Eif3l, Eif4g1, Elavl1, Elf2, Elk3, Ell2, Elob, Elovl2, Endou, Enpp5, Ep400, Epas1, Ephx2, Erbb3, Ern1, Esrp2, Etnppl, Ets2, Evl, Exoc3l2,
F12, F2, Fah, Fam114a2, Fam120a, Fam167b, Fam171a1, Fam91a1, Fam98c, Fasn, Fbxo42, Fbxo45, Fbxo8, Fhip2a, Fig4, Fndc3a, Foxo1, Foxp1, Fpgs, Furin, Fxr1, Gabarapl1, Galk2, Galnt7, Gamt,
Gapvd1, Gatad2b, Gbe1, Gcn1, Gfra1, Gga1, Gigyf1, Gja4, Glud1, Gm20547, Gnai2, Gnb1, Gng12, Gorasp2, Gpam, Gphn, Gprc5c, Gprin3, Gpt2, Gstm3, Gstm4, Gtf2a1, Gtf3c2, Gulo, H2-T24,
H3f3b, Hacd3, Hadhb, Hagh, Hc, Hdgf, Herpud1, Hibadh, Hmox1, Hnrnpr, Hnrnpu, Hscb, Hsd3b7, Hsp90b1, Hspa5, Hspb8, Hsph1, Htt, Huwe1, Ice1, Id3, Ifitm2, Igf2r, Ilk, Impdh1,
Ino80, Ino80d, Inpp4b, Inppl1, Ints1, Ints7, Ipo4, Itga9, Itgb1, Itih2, Iyd, Jade1, Jade2, Jmjd1c, Kcnk13, Kcnk5, Kdm3b, Kdm4a, Kdm5c, Kdr, Khsrp, Kif5b, Kifap3, Klf10, Klf3,
Klhdc7a, Klhl11, Klhl9, Kmt2c, Kpnb1, Krtcap2, Lap3, Laptm5, Larp1, Larp4b, Lcp1, Ldlr, Leprotl1, Letm1, Lgals9, Lgr4, Lhfpl2, Lipa, Lmf2, Lonp2, Lpcat2, Lpl, Lrp1, Lrp6, Lrpprc,
Lrrfip1, Ly6e, Lyst, Maf, Magi3, Man2b1, Man2c1, Map1lc3b, Map4, Mapk14, Marchf5, Mast3, Mat1a, Mbl2, Mdn1, Med13, Med20, Med25, Mef2d, Megf9, Melk, Mga, Mia2, Mical3, Mid2,
Midn, Mink1, Mlycd, Mmp19, Mocos, Morf4l2, Mpdu1, Mpeg1, Mpst, Mrps18b, Msn, Mtor, Mtss1, Mtx2, Mug1, Mug2, Mycbp2, Myh9, Myo1f, Myo9b, Nabp1, Napa, Nav1, Nav2, Nbr1,
Ncald, Ncapd3, Ncf1, Ncoa1, Ncoa3, Ncoa6, Ncor1, Ndst1, Ndufs8, Neo1, Nf1, Nfat5, Nfia, Nlrx1, Nod1, Nol6, Notch2, Nprl3, Nr3c1, Nras, Nrn1, Nrros, Nsd1, Nsmce1, Nubp1,
Nudt4, Nus1, Oas2, Ociad1, Ogfr, Ogfrl1, Opa1, Orc3, Osbpl1a, Osbpl8, Osgin2, Otud4, Otud7b, P2ry6, Paics, Pak2, Pank2, Parp1, Parva, Patz1, Pcgf3, Pcnx3, Pcyt1a, Pcyt2, Pdcd11,
Pde1b, Pdk2, Pdpk1, Pdzrn3, Pelp1, Pepd, Pex13, Pgls, Pi4kb, Pigc, Pigp, Pik3r5, Pim1, Pip5k1a, Pklr, Pkp4, Plau, Plaur, Plekha5, Plg, Plscr4, Plxna1, Poldip3, Polr2a, Polrmt,
Pom121, Ppib, Ppp1r3g, Ppp3ca, Prex1, Prkcd, Prrc2c, Prss8, Psd3, Psmb1, Ptbp3, Ptchd1, Ptdss1, Ptp4a2, Ptpn12, Ptpn6, Ptprb, Ptprc, Ptprd, Ptprs, Pum1, Purb, Pygl, Qser1, R3hdm1,
Rab43, Rabgap1l, Rabgef1, Rac1, Rad51, Ralgapa2, Ralgapb, Ranbp2, Ranbp9, Rap2b, Rara, Rbbp4, Rbm27, Rcor1, Rdh11, Relch, Retreg1, Retsat, Rlf, Rlim, Rnf169, Rnf213, Rnf44, Rock1, Rora,
Rpl4, Rps15a, Rps6ka1, Rrbp1, Rreb1, Rtn4, Rxra, S100a1, S100a16, S1pr2, Sardh, Sbf2, Sbk1, Scarb2, Scrn2, Sec16a, Sec24a, Sec24c, Sec31a, Sel1l, Selenbp1, Selenbp2, Selenof, Selenoo, Selenop,
Sema4b, Serpinc1, Sft2d1, Sfxn1, Sfxn5, Sh3bgrl2, Shc1, Shmt1, Siah2, Sidt2, Sigirr, Siglec1, Sike1, Sin3b, Skic2, Slc10a1, Slc16a10, Slc16a3, Slc16a5, Slc1a2, Slc20a2, Slc25a10, Slc25a15, Slc25a47, Slc27a1,
Slc2a2, Slc35e2, Slc35g1, Slc35h1, Slc38a1, Slc38a4, Slc39a6, Slc39a8, Slc41a1, Slc43a2, Slc5a3, Slc7a2, Slco4a1, Smad2, Smad3, Smad6, Smg1, Smpd1, Smurf1, Smyd2, Snrpa1, Snx10, Snx14, Snx30, Son,
Sp1, Spcs3, Specc1l, Sppl3, Sqstm1, Srcap, Srgap2, Srsf10, St3gal1, Stam2, Stap2, Stat3, Stbd1, Stim2, Stk38l, Stx18, Stxbp2, Svil, Syne3, Syvn1, Tax1bp1, Tbc1d10b, Tbc1d5, Tbrg1, Tcf12,
Tecr, Tent4b, Tesk1, Tet3, Tfr2, Tgif1, Tgm2, Thoc2, Tkt, Tln1, Tlr13, Tlr8, Tm7sf2, Tm9sf1, Tm9sf3, Tmed8, Tmem120a, Tmem127, Tmem140, Tmem164, Tmem205, Tmem33, Tmf1, Tmt1a, Tnks2,
Tnpo1, Tnpo2, Tnrc18, Tns1, Tns2, Tns3, Tprkb, Trabd, Traf3, Tram1, Trappc1, Trappc8, Trim2, Trim32, Triobp, Trp53inp1, Tsc22d2, Tspan14, Tst, Ttc17, Ttc7, Ttyh2, Tubb5, U2surp, Uba1,
Uba3, Uba6, Ubald1, Ubap2l, Ube2g1, Ube2z, Ubfd1, Ubn2, Ubr4, Ugt1a7c, Ugt2b36, Usp2, Usp38, Usp47, Usp8, Uty, Vipas39, Vps13b, Vps28, Vps29, Vps37a, Vwa8, Wac, Wapl, Wasf2,
Wdfy3, Wdfy4, Wdhd1, Wdr11, Wdr62, Wee1, Wiz, Wnt9b, Wrnip1, Wwc1, Xpo1, Xpo5, Xpo6, Yeats2, Ythdf2, Zbed6, Zbtb18, Zbtb34, Zbtb4, Zc3h12c, Zcchc14, Zdhhc14, Zeb2, Zfhx3, Zfp148,
Zfp217, Zfp36l1, Zfp36l2, Zfp451, Zfp607a, Zfp655, Zfp687, Zfp746, Zfp91, Zfp961, Zfyve21, Zhx2, Zmynd11

Targets supported by HITS-CLIP, qCLASH (3):
Myo1c Srrm2 Wnk1

Targets supported by qCLASH (21):
Fcmr, Rapgef1, Cdk2ap2, Nf2, Actb, Tuba1c, Nme4, Arl5b, Klf13, Spi1, Tuba1b, Rac2, Ammecr1, Zfp36, Mbd6, Rtraf, Srpk1, Pcna, Pou2af1, Setdb1, Tesmin

microRNA: mmu-miR-671-5p
